Organism: Danio rerio
Source: Gene Ontology annotations
Aspect: biological process
Evidence codes: IMP mutant phenotype; ISS sequence or structural similarity

Genes annotated directly (4):
- myh11a (myosin, heavy chain 11a, smooth muscle): acts upstream of or within, IMP PMID:22973180
- slc23a2 (solute carrier family 23 member 2): acts upstream of or within, IMP PMID:41113559
- sh3pxd2aa (SH3 and PX domains 2Aa): involved in, ISS
- spast (spastin): acts upstream of or within, IMP PMID:26744324

Further genes annotated to more specific terms (18):
cat ccs cyb5r4 cygb1 cygb2 duox gpx1a gpx1b mb ncf4 nox4 nox5 noxo1b park7 prdx1 si:dkey-16m19.1 sod1 sod3b

GO term: reactive oxygen species metabolic process
The chemical reactions and pathways involving a reactive oxygen species, any molecules or ions formed by the incomplete one-electron reduction of oxygen. They contribute to the microbicidal activity of phagocytes, regulation of signal transduction and gene expression, and the oxidative damage to biopolymers.
Identifier: GO:0072593
Synonyms: reactive oxygen species metabolism; ROS metabolic process
Parent terms: is a metabolic process
Child terms with annotated genes: superoxide metabolic process (14); hydrogen peroxide metabolic process (6); reactive oxygen species biosynthetic process (1)
